Organism: Mus musculus
Source: MSigDB 2026.2.Mm, Mammalian Phenotype Ontology

Members (10):
Gfer, Nfe2l2, Selenov, Lancl1, Slc38a2, Msrb1, Slc25a48, Xdh, Rgn, Sike1

Gene list: MP_INCREASED_MALONDIALDEHYDE_LEVEL
increase in the amount of malonaldehyde
Exact source: MP:0014867
